Organism: Candida albicans SC5314
Source: Gene Ontology annotations
Aspect: molecular function
Evidence codes: IBA biological aspect of ancestor

Genes annotated directly (1):
- CAALFM_C301280WA (uncharacterized protein): enables, IBA

GO term: cytokinin riboside 5'-monophosphate phosphoribohydrolase activity
Catalysis of the reaction: N(6)-(dimethylallyl)adenosine 5'-phosphate + H2O = N(6)-dimethylallyladenine + D-ribose 5-phosphate.
Identifier: GO:0102682
Synonyms: N6-(Delta2-isopentenyl)-adenosine 5'-monophosphate phosphoribohydrolase activity
Parent terms: is a hydrolase activity, hydrolyzing N-glycosyl compounds
